Organism: Caenorhabditis elegans
Source: Alliance of Genome Resources disease annotations
Evidence codes: IEA electronic annotation

Associated genes (1):
- gldc-1: implicated via orthology, IEA based on GLDC (Hsa)

Disease: glycine encephalopathy 1
A glycine encephalopathy that has material basis in homozygous or compound heterozygous mutation in the GLDC gene, a member of the mitochondrial glycine cleavage system that encodes the P protein, on chromosome 9p24.
Identifier: DOID:0070616
Synonyms: GCE1
Parent terms: is a glycine encephalopathy
